GO term: P-type potassium:proton transporter activity
Species: Canis lupus familiaris
Database: Gene Ontology annotations
Description: Enables the transfer of a solute or solutes from one side of a membrane to the other according to the reaction: ATP + H2O + H+(in) + K+(out) = ADP + phosphate + H+(out) + K+(in).
Identifier: GO:0008900
Synonyms: hydrogen/potassium-exchanging ATPase activity; hydrogen:potassium exchanging ATPase activity; hydrogen:potassium-exchanging ATPase activity
Parent terms: is a P-type proton-exporting transporter activity; is a P-type potassium transmembrane transporter activity
Aspect: molecular function
Evidence codes: IBA biological aspect of ancestor; IEA electronic annotation; ISS sequence or structural similarity

Genes annotated directly (2):
- ATP12A (ATPase H+/K+ transporting non-gastric alpha2 subunit): enables, IEA
- ATP4A (ATPase H+/K+ transporting subunit alpha): enables, IEA; ISS; IBA
